hereditary lymphedema IC
Xenopus laevis, Alliance of Genome Resources disease annotations

A hereditary lymphedema characterized by autosomal dominant inheritance that has material basis in mutation in the GJC2 gene on chromosome 1q42.

Identifier: DOID:0070208
Synonyms: LMPH1C; LYMPHATIC MALFORMATION 3
Parent terms: is a hereditary lymphedema; is a autosomal dominant disease
Evidence codes: IEA electronic annotation

Associated genes (2):
- gjc2.L (gap junction protein gamma 2 L homeolog): implicated via orthology, IEA based on GJC2 (Hsa)
- gjc2.S (gap junction protein gamma 2 S homeolog): implicated via orthology, IEA based on GJC2 (Hsa)
